Organism: Candida tropicalis MYA-3404
Source: Gene Ontology annotations
Aspect: biological process
Evidence codes: IEA electronic annotation

Genes annotated directly (1):
- CTRG_03983 (nicotinate-nucleotide diphosphorylase (carboxylating)): acts upstream of or within, IEA

Further genes annotated to more specific terms (8):
CTRG_00387, CTRG_01044, CTRG_01244, CTRG_02249, CTRG_03162, NPT1, PNC1, POS5

GO term: pyridine nucleotide biosynthetic process
The chemical reactions and pathways resulting in the formation of a pyridine nucleotide, a nucleotide characterized by a pyridine derivative as a nitrogen base.
Identifier: GO:0019363
Synonyms: pyridine nucleotide anabolism; pyridine nucleotide biosynthesis; pyridine nucleotide formation; pyridine nucleotide synthesis
Parent terms: is a nucleotide biosynthetic process; is a pyridine-containing compound biosynthetic process
Child terms with annotated genes: nicotinate nucleotide biosynthetic process (2); nicotinamide nucleotide biosynthetic process (8); pyridine nucleotide salvage (1)
